GO term: positive regulation of midbrain dopaminergic neuron differentiation
Species: Rattus norvegicus
Database: Gene Ontology annotations
Description: Any process that activates or increases the frequency, rate or extent of midbrain dopaminergic neuron differentiation.
Identifier: GO:1904958
Synonyms: positive regulation of DA neurogenesis from midbrain floor plate; positive regulation of mDA neuron differentiation; positive regulation of midbrain DA neurogenesis; positive regulation of midbrain dopaminergic neuron production; up regulation of DA neurogenesis from midbrain floor plate; up regulation of mDA neuron differentiation
Parent terms: is a positive regulation of dopaminergic neuron differentiation; is a regulation of midbrain dopaminergic neuron differentiation
Regulates: positively regulates midbrain dopaminergic neuron differentiation
Aspect: biological process
Evidence codes: ISO sequence orthology

Genes annotated directly (1):
- Dkk1 (dickkopf WNT signaling pathway inhibitor 1): involved in, ISO
